Cell Cycle
Homo sapiens, miEAA, TAM Function precursor

microRNAs (83):
hsa-let-7a-1, hsa-let-7a-2, hsa-let-7a-3, hsa-let-7b, hsa-let-7g, hsa-mir-1-1, hsa-mir-1-2, hsa-mir-103a-1, hsa-mir-103a-2, hsa-mir-103b-1, hsa-mir-103b-2, hsa-mir-107, hsa-mir-122, hsa-mir-124-1, hsa-mir-124-2, hsa-mir-124-3, hsa-mir-125b-1, hsa-mir-125b-2, hsa-mir-138-1, hsa-mir-138-2, hsa-mir-140, hsa-mir-141, hsa-mir-143, hsa-mir-145, hsa-mir-150,
hsa-mir-155, hsa-mir-15a, hsa-mir-15b, hsa-mir-16-1, hsa-mir-16-2, hsa-mir-17, hsa-mir-182, hsa-mir-185, hsa-mir-18a, hsa-mir-191, hsa-mir-195, hsa-mir-196a-1, hsa-mir-196a-2, hsa-mir-19a, hsa-mir-19b-1, hsa-mir-19b-2, hsa-mir-200b, hsa-mir-200c, hsa-mir-205, hsa-mir-206, hsa-mir-20a, hsa-mir-21, hsa-mir-210, hsa-mir-221, hsa-mir-222,
hsa-mir-223, hsa-mir-24-1, hsa-mir-24-2, hsa-mir-27a, hsa-mir-27b, hsa-mir-29b-1, hsa-mir-29b-2, hsa-mir-31, hsa-mir-320a, hsa-mir-320b-1, hsa-mir-320b-2, hsa-mir-320e, hsa-mir-331, hsa-mir-33b, hsa-mir-34a, hsa-mir-34b, hsa-mir-34c, hsa-mir-372, hsa-mir-373, hsa-mir-424, hsa-mir-449a, hsa-mir-449b, hsa-mir-494, hsa-mir-497, hsa-mir-503,
hsa-mir-9-1, hsa-mir-9-2, hsa-mir-9-3, hsa-mir-92a-1, hsa-mir-92a-2, hsa-mir-92b, hsa-mir-96, hsa-mir-98
